Myoclonic dystonia
Homo sapiens, DisGeNET, all sources

UMLS: C1834570
Class: Disease or Syndrome

Score 0.3 or more (5):
SGCE DRD2 KCTD17 TOR1A DYT15

Score below 0.1, mostly text-mined (14):
- GCH1 (GTP cyclohydrolase 1)
- CACNA1B (calcium voltage-gated channel subunit alpha1 B)
- ADCY5 (adenylate cyclase 5)
- ATP1A3 (ATPase Na+/K+ transporting subunit alpha 3)
- CAMP (cathelicidin antimicrobial peptide)
- DBH (dopamine beta-hydroxylase)
- LRP2 (LDL receptor related protein 2)
- RELN (reelin)
- NKX2-1 (NK2 homeobox 1)
- POLR1C (RNA polymerase I and III subunit C)
- MCF2L (MCF.2 cell line derived transforming sequence like)
- PRRT2 (proline rich transmembrane protein 2)
- SLITRK1 (SLIT and NTRK like family member 1)
- SGCZ (sarcoglycan zeta)
